Lymphocyte cells, Multiple tissues
Rattus norvegicus, singleCellBase

Subtypes: ILC1; ILC2; ILC3
Papers: Characterization of Rat ILCs Reveals ILC2 as the Dominant Intestinal Subset
Tissue: Multiple tissues

Markers, PMID 32140157 (12):
Prf1, Tyrobp, Ccl5, Il2rb, CD122, Fcer1g, Nkg7, Gzmm, Irf8, CD127, Gzmb, Gzma

Markers, PMID 32140157 (5):
- Il17rb (interleukin 17 receptor B)
- CD127
- ST2
- Bcl11b (BCL11 transcription factor B)
- Gata3 (GATA binding protein 3)

Markers, PMID 32140157 (5):
Tifa, Il23r, Nfil3, Il22, CD127
